positive regulation of type II interferon-mediated signaling pathway
Danio rerio, Gene Ontology annotations

Any process that increases the rate, frequency or extent of an interferon-gamma-mediated signaling pathway.

Identifier: GO:0060335
Synonyms: positive regulation of immune interferon-mediated signaling pathway; positive regulation of interferon-gamma-mediated signalling pathway
Parent terms: is a positive regulation of cytokine-mediated signaling pathway; is a positive regulation of response to type II interferon; is a regulation of type II interferon-mediated signaling pathway
Regulates: positively regulates type II interferon-mediated signaling pathway
Aspect: biological process
Evidence codes: IBA biological aspect of ancestor; IMP mutant phenotype

Genes annotated directly (2):
- parp9 (poly(ADP-ribose) polymerase family member 9): involved in, IBA
- supt5h (SPT5 homolog, DSIF elongation factor subunit): acts upstream of or within, IMP PMID:27520065
